# hearing loss, noise-induced

Organism: Homo sapiens
Source: Harmonizome dataset GAD Gene-Disease Associations
Set type: disease
Association: gene-disease associations curated from genetic association studies
Measurement: genetic association by data aggregation from genome-wide association and other genetic association studies

Genes (16):
GSTP1 GJB6 HSPA1A GJB4 KCNQ1 GSTT1 KCNE1 GSTM1 KCNQ4 HSPA2 SLC12A2 HSPA1L GJB1 KCNJ10 GJB2 GJB3
